# siRNA processing

Organism: Caenorhabditis elegans
Source: Gene Ontology annotations
Aspect: biological process
Evidence codes: IBA biological aspect of ancestor; IDA direct assay; IEA electronic annotation; IGI genetic interaction; IMP mutant phenotype

A process leading to the generation of a functional small interfering RNA (siRNA). Includes the cleavage of double-stranded RNA to form small interfering RNA molecules (siRNAs) of 21-23 nucleotides. May also include amplification of the siRNA by RNA-directed RNA polymerase.

Genes annotated directly (19):
- dcr-1 (Death-promoting deoxyribonuclease): involved in, IMP PMID:11641272; IMP PMID:20133583; IEA; IBA
- drh-3 (Helicase ATP-binding domain-containing protein): involved in, IMP PMID:18007599
- ego-1 (RNA-directed RNA polymerase): involved in, IBA
- ekl-1 (Tudor domain-containing protein): involved in, IGI with eri-5 PMID:22179787
- ergo-1 (Piwi domain-containing protein;Piwi-like protein ergo-1): involved in, IMP PMID:20116306; IMP PMID:22548001
- eri-5 (Protein kinase domain-containing protein;Tudor domain-containing protein): involved in, IMP PMID:22179787
- henn-1 (Small RNA 2'-O-methyltransferase): involved in, IMP PMID:22536158; IMP PMID:22548001; IMP PMID:22829772; IBA
- mut-16 (MUTator): involved in, IMP PMID:22713602
- nyn-1 (Zc3h12a-like Ribonuclease NYN domain-containing protein): involved in, IGI with nyn-2 PMID:25635455
- nyn-2 (Zc3h12a-like Ribonuclease NYN domain-containing protein): involved in, IGI with T23G4.2 PMID:25635455
- rde-12 (DEAD-box ATP-dependent RNA helicase rde-12): involved in, IMP PMID:24684931
- rde-2 (CABIT domain-containing protein;SH2 domain-containing protein): involved in, IDA PMID:15653635
- rde-4 (DRBM domain-containing protein): involved in, IMP PMID:11680844; IMP PMID:16603715; IMP PMID:18007599; IBA
- rde-8 (RNase NYN domain-containing protein): involved in, IMP PMID:25635455
- rrf-2 (RNA-directed RNA polymerase): involved in, IBA
- rrf-3 (RNA-directed RNA polymerase): involved in, IBA
- simr-1 (Protein simr-1): involved in, IMP PMID:32338603
- smg-2 (Regulator of nonsense transcripts 1): involved in, IMP PMID:19800275
- smg-5 (PIN domain-containing protein): involved in, IMP PMID:19800275

Identifier: GO:0030422
Synonyms: chromatin silencing by small RNA, production of guide RNAs; chromatin silencing by small RNA, production of siRNA; production of guide RNAs involved in chromatin silencing by small RNA; production of guide RNAs involved in RNA interference; production of siRNA involved in chromatin silencing by small RNA; production of siRNA involved in post-transcriptional gene silencing by RNA
Parent terms: is a regulatory ncRNA processing
